microRNA set: trachea development (GO:0060438)
Species: Homo sapiens
Database: miEAA, GO Annotations indirect mature

microRNAs (1):
hsa-let-7i-5p
